Disease: Baller-Gerold syndrome
Species: Homo sapiens
Database: Alliance of Genome Resources disease annotations
Description: A synostosis characterized by coronal craniosynostosis, short stature, and aplasia or hypoplasia of the radial bone.
Identifier: DOID:0050654
Synonyms: BGS; craniosynostosis-radial aplasia syndrome; craniosynostosis with radial defects
Parent terms: is a syndrome; is a craniosynostosis
Evidence codes: IAGP association of genotype and phenotype; IEA electronic annotation

Associated genes (1):
- RECQL4 (RecQ like helicase 4): implicated via orthology, IEA based on Recql4 (Mmu) | implicated, IAGP
